Organism: Homo sapiens
Source: ChEA3 tissue library, pancreas
Content: genes co-expressed with the factor in samples of this tissue

Co-expressed genes (300):
LSAMP RBFOX1 DKK4 CHL1 ATP5PBP5 CACNA2D3 ERC2 TMEM132C PRSS56 KRTAP6-2 PAGE4 UCP1 SYT6 LIX1 REEP1 PLCZ1 RP11-294C11.11 SMPX RP11-185J20.2 RP11-294C11.7 CSN2 RP11-810K23.10 MUCL1 RP11-810K23.9 ZKSCAN7P1
OLFM3 NF1P1 SDAD1P4 RP11-413N13.1 CSN1S2AP IGHVIII-20-2 RP11-1037D22.1 OR4N3P ZMAT3 ENPP3 TCAP ENO1P2 CCN3 RGS13 SLC45A2 RP11-546M4.1 PRR27 PRR9 ATP5PDP2 TMEM114 STATH CA4 CTC-447K7.1 OR4N4 ANKRD26P3
ST8SIA2 APCDD1 OR11J5P AC171558.1 RP11-82O2.2 NF1P2 OR11K1P ITGA8 STARD3 OR7E101P NKD1 TTLL7 RPS10P21 DNAH9 GNAL CHRNA6 RP11-545E8.1 C11orf98P1 UBE2V1P11 RP4-718P11.1 ASNSP6 ZAP70 CTB-95D12.1 HRH3 FGF3
NDFIP1P1 XIRP2 RP11-378I6.2 ZNF663P CD200 NF1P9 AC136352.3 HEY1 CTD-2233C11.3 HSPA12A RASL11B TPM3P8 GATA1 TRDJ4 AC136896.2 RPL6P2 KRTAP21-1 SLC26A10P IQCH SGCG AR KRTAP22-2 RP11-290L7.3 RP11-144C9.1 RP11-495P10.4
GPR37 TTC29 ODAM HPS4 CADM1 SELENBP1 LAMP5 OSBPL6 RP11-200A13.3 NFAM1 AXIN2 ANP32BP3 SV2A LEF1 RP11-1036F1.1 DKK3 HEPN1 AGXT2 TCAF1 KRTAP6-3 GRIK4 LRRTM3 RP4-655L22.5 TNFRSF19 ASPNAT
WNT16 GPX5 CELF6 HSDL1 CYP51A1P3 SERPINI1 KCNA10 RIMS3 NXPH3 CLDN5 RP11-928F19.3 RP11-75N20.2 RP11-315O8.1 CDK15 TMEM25 BSX TATDN2P3 KCNJ5 MTND5P40 KIFAP3 SNRPN FGF17 CRYGN CRLS1 GPR15
COLGALT2 TWIST2 NTNG2 BRINP1 EPCIP DSTYK RP11-1236K1.11 DEFB136 TRAJ58 COL6A4P2 ANKRD20A11P TRHDE SGCB PGBDF TRDC CHN1 MAGED2 ZFP2 AMACR USP11 PLCB4 RP5-1028K7.3 GHSR DMRT2 TMC1
TBXT AC092421.1 SLC7A8 RP11-528M18.3 CNPY4 ADRB3 SPOP CPNE9 CNTNAP3P5 CASS4 LINGO1 GALNT8 AP000567.27 KAAG1 IGKV6-21 ZNF781 GPD1 RPL9P2 MIMS2 SLC35B3 NDFIP1 ELMO2 RP11-11L12.2 OXGR1 CHCHD4P2
CALM1 ELMO1 SULT1C4 TLL1 CERT1 ZNF189 GLRA1 RP11-728K20.1 TMCC3 FAM174B CCDC126 CADPS AF228730.13 RP11-428I12.1 CPQ LRRIQ3 RRAGA ARB2A RP11-627D16.2 AC084121.14 MXRA7 C20orf204 ACTL6B TSHZ3 CTC-550B14.10
TRIM60P19 IGSF21 YWHAH GAS2 TCF7 NTM C14orf132 TSPAN7 RP11-185O21.1 APBA2 MICU3 ARHGEF3 NBPF20 ITM2C LRRC10B ARMCX3 PDE2A RP11-665E10.3 ARL6 DACH2 ITFG1 EXOC5 GRIA1 IGHVII-1-1 RGL1
CREBL2 QPCT LAMTOR3 SLC5A8 CPNE6 TSPAN2 JAKMIP2 CPT1C RGN CTD-2138O14.1 APPBP2 CPNE4 AC005178.1 KRTAP20-1 GRAPL CRMP1 KIF5C NSG1 MAP9 TPST1 RAI2 SLC35D1 CFC1 GNG2 CTD-2218K11.3
KY ATP6V0E2 DISP3 SIPA1L2 ENTPD3 SLC27A6 RPL7P40 GLP1R H2BW2 GXYLT1P1 FAM114A1 TMEM59 PITPNA IGSF11 CYYR1 TSPAN13 PRMT2 POLN TMEFF2 CBR4 AC007326.9 SCG3 ARMCX2 ZSWIM5 CDIP1

Transcription factor: ZMAT4 (zinc finger matrin-type 4)
